Organism: Homo sapiens
Source: miEAA, miRPathDB GO Biological process mature

microRNAs (2):
- hsa-miR-15b-5p
- hsa-miR-30c-5p

microRNA set: regulation of low-density lipoprotein particle receptor biosynthetic process
